Gene list: PMC5189935-pmed.1002201.s013.xlsx-HR-HER2- Amplification-5P15 33 ERBB2
Species: Homo sapiens
Database: Enrichr library Rummagene kinases
Study: PMC5189935
Set type: gene sets mined from supplementary tables of open-access papers
Resource: https://rummagene.com/

Genes (25):
AHRR BRD9 CCDC127 CEP72 CLPTM1L EXOC3 IRX2 IRX4 LPCAT1 LRRC14B MRPL36 NDUFS6 NKD2 PDCD6 SDHA SLC12A7 SLC6A18 SLC6A19 SLC6A3 SLC9A3 TERT TPPP TRIP13 ZDHHC11 ZDHHC11B
